# Meckel syndrome 5

Organism: Homo sapiens
Source: Rat Genome Database disease ontology annotations
Evidence codes: EXP inferred from experiment; IAGP association of genotype and phenotype

A Meckel syndrome that has material basis in an autosomal recessive mutation of the RPGRIP1L gene on chromosome 16q12.2.

Genes annotated directly (1):
- RPGRIP1L (RPGRIP1 like): EXP from CTD; IAGP from ClinVar; IAGP from OMIM; 7 more

Identifier: DOID:0070119
Synonyms: Meckel-Gruber syndrome, type 5; Meckel syndrome type 5; MKS5
Parent terms: is a Meckel syndrome; is a polycystic kidney disease; is a Encephalocele
